hsa-miR-151-3p
Homo sapiens, Enrichr library TargetScan microRNA 2017

Set type: predicted targets of a microRNA
Resource: http://www.targetscan.org/

Genes (1653):
ZMYM2, CSAG1, CLDN10, C2orf72, RNF20, CCDC68, SPMIP8, FBXO25, NRAS, UBN2, PPFIA1, PTPMT1, C14orf119, ARHGAP29, C15orf61, UBASH3B, TMEM267, NAA80, FUBP1, ADAMTS5, TSC1, ZNF594, MS4A8, ZNF18, PLXNA4,
MAFK, LGALSL, AP2B1, GUCY2C, GALNT13, TM2D2, MBD1, GRB10, IRF6, ZNF614, ZNF473, HOXD13, STXBP4, RYBP, PTCD3, ZNF33A, UBE2D1, DDX6, PSD3, TMEM168, ISLR2, WWC2, TPD52, CCDC22, ZNF629,
ZNF254, KIAA1191, SMC4, TOX4, ZNF662, HIP1, PTGER3, PPP1R16B, PPTC7, GGA2, SYNJ2BP, LYSMD4, PDGFRL, DSE, STOM, DAPK1, SRGAP3, GAN, OLIG2, TMEM164, ST8SIA2, TNIK, VDR, TNFSF15, RAB18,
NATD1, PNPO, CPEB2, MFAP5, SEPTIN8, PDIK1L, ZNF207, UBE2J1, S1PR1, CSRNP3, RFX5, NCOA3, RAB3GAP2, BCAP29, WDR5B, FOXP1, MCM6, PLEC, SLFN13, CASC3, STUM, BAIAP2L1, ITK, RYR3, EYS,
AXIN2, MFAP3L, IFI44L, CLDN1, FAM124B, FAM219B, HINT3, VSIG10L, A2ML1, MTRF1L, AXL, KCNN3, LONRF2, TTC28, SNPH, GMNC, TCF21, APOL6, ZNF805, ZC3H6, STXBP6, GNA13, ACVR1C, NAPB, ZNF292,
ZBTB8B, GCOM1, RDH16, GAS7, TACR1, GOLM1, POLA1, ABT1, HMMR, PURB, GABRB1, IQGAP1, IL7, TRIM29, ZMAT1, PABIR2, CALML4, FGF5, RFLNB, SYS1, STXBP1, NF2, ZNF100, DNASE2, ZNF682,
SHC4, ZKSCAN1, SETD6, MIP, FMO2, HEATR1, LRRC58, LIFR, TMLHE, MATN1, ACVR2B, TET3, ZNF24, PRR23C, TEAD1, H2BW2, FAM111A, CUL3, MDM4, MXD3, FMNL3, DCDC2, ANKRD52, ELFN2, PTPN11,
RASAL2, TRA2B, MAGEA1, SLC2A13, NIPAL2, HSDL1, BBS4, UBE2K, ADRA2B, NFATC4, DDHD1, CEP41, UNC13B, ZNF264, PLD1, MAGEA2, NOL10, SPIRE2, GLIPR1L2, MAEA, GTPBP1, UBXN2B, OSBPL3, EPB41L3, TGOLN2,
DLC1, RPUSD4, C1orf21, ZNF566, BCLAF3, GK5, PAX6, FBXW11, ZNF326, CNOT1, ABCB10, SLC6A15, SEC24A, WDFY3, SLC2A10, SNX18, DKK2, VPS13C, LPP, SATL1, DTX4, GLIPR1, REEP5, NR2E3, MOAP1,
DENND1B, SIX4, PAK6, MFSD1, CDK19, KRT6B, TRMT9B, AGGF1, TNPO1, ALDH8A1, HYCC2, ATP2A2, MXD1, STK4, CCNYL1, LOXL2, KLHL6, DEUP1, MXRA7, PCDHA8, ZNF678, UFL1, XYLT1, CLTC, SH3TC2,
MTPN, TMEM167A, FIGN, ADCYAP1, IREB2, SLA, MAP1B, TBC1D5, ZNF697, PARVA, GCSAML, C5orf47, SLFN11, RGS3, SELENOT, USP27X, GLCCI1, SCYL2, PTH, FBXO33, APPBP2, ARMC8, CHD9, SCML2, MEF2C,
IRGQ, KLHL5, KCTD20, POTEM, SLC34A2, GABPA, MAGEB10, SNX29, ZCCHC10, CAMLG, NFAM1, SLC2A12, HTR1F, A1CF, AZI2, KCNA3, KIF24, SLC39A10, KDM5A, TOR1B, SH3PXD2B, PDHA1, NAV3, PTPN12, CD84,
RAB22A, ZNF267, PHC3, PHF24, TRIM65, HID1, SNX17, BBS10, CTSV, SMAD3, PLS1, TENM1, CHCHD7, HMGN2, PFN2, KLK4, TRANK1, GCC1, TRIM9, CACNB4, EIF4G2, PRRC1, KCNK13, PCDHA12, IL6ST,
RNF222, ATP8A1, HSPA4L, AGPS, FBN1, ZFP62, MCL1, ZNF592, SNRNP35, RUSF1, GASK1A, MTRNR2L7, NCBP1, RPS6KA3, PITPNA, LRCH1, SLC25A53, GGPS1, ACAP2, ARSD, RAB43, LUC7L, UHMK1, KDM4D, NEURL1B,
PHIP, GPR12, FBRSL1, ZFP14, ZNF681, LRRC8C, NKAIN3, FXR1, IFT57, LCOR, SLCO3A1, EPHB2, NCAM1, RPA1, ME1, IL17RD, MCCC2, MLLT10, SLC6A6, DUSP19, DYNC1LI1, SCN2A, KAT6B, ALCAM, CRKL,
ZNF317, C1GALT1, ZDHHC15, SV2A, MRPS25, PTAR1, SPIRE1, EMP2, ARL17A, FHL2, CLCN5, ATP8B4, PKIA, PLCXD3, CBL, AMZ1, ILDR1, GOLM2, USP9X, LOX, VSIG4, FAM168A, LTBP2, TUSC1, HPGD,
RPL27A, RBM46, NME5, RFC3, SLC4A7, SCML1, GORASP1, MAL2, ARHGEF28, C21orf58, BRIP1, HGF, IRF7, PNMA2, RALBP1, EHD3, CLDN2, MINAR1, CLHC1, ARHGEF37, SLC35E2A, TMT1A, RBPMS, KLRD1, PSME3,
NMUR2, TMEM203, DESI2, NABP2, FADS2, SSR1, LRRC75A, STRBP, USP47, CENPU, ICA1L, EBPL, SBNO1, ISY1-RAB43, ALG10B, KCNA1, DEPP1, SP3, REG4, RABL3, LRRTM1, DCAF7, KCNA5, KCNH8, ACVRL1,
ESR1, CASZ1, ZNF362, GLS, PIGV, MUC20, RBM43, NOL12, ACOX3, AFF4, PKNOX1, TRAPPC8, CC2D1B, PCDHA1, SP1, YWHAQ, TIPRL, NCOA2, SPRYD7, FAM120AOS, NTRK2, ZNF530, AVPI1, DPH2, PCSK5,
MIPOL1, ABL2, TMF1, CDS2, GIT2, HPDL, CCDC86, KLF3, MYRIP, CBFA2T2, MAN1A2, WIPI2, HSDL2, KCNQ5, SLC9A8, BCKDHB, TMEM98, SH3GLB1, LYPD6, FAM177A1, ECT2L, TMEM71, PRTG, MAGI2, PRR5L,
RNF144B, ATF1, PIWIL4, ZBTB38, USP12, SFXN2, SLC35F5, SPART, TMOD3, TOR1AIP2, UQCC6, KIF3B, PGAM4, ATP13A3, SEPTIN3, ALG9, RDH11, GUCY1A1, CNKSR2, MTX3, RFWD3, INSYN2A, F11R, ADGRG6, GIMAP1,
TNFRSF9, GLYCTK, PPP6C, DPY19L4, RRP15, ZNF696, SLC35E2B, GPC6, ANKRD34B, SLC10A2, GANAB, HCCS, ZMYM4, LPIN2, NAGS, CMTM4, HMGA2, ODF2L, TNFSF13B, PLAU, FCGR3A, PGR, POU2F1, MTF1, CCDC149,
NUCKS1, GALC, OTUD3, SETD7, RNASEL, ELOVL6, ESRRG, MMS22L, KCNC1, NSD1, POLR2M, DYNC2H1, NEUROD4, PBDC1, STAC2, DQX1, UTP23, SUCO, CP, GNAO1, FKTN, CFAP263, TSPYL5, ASB1, STK16,
SPSB1, KCNH1, IPCEF1, AP3B1, KRT10-AS1, DTHD1, PDP1, NAA40, ZBTB21, TSLIG3B, WNK3, PPARGC1A, GTF2A2, GPR107, MS4A12, YTHDF3, RAB3GAP1, GDPD2, EXD2, ASAP2, CADM2, PPP2CB, MRPL35, SMCO1, INF2,
KBTBD8, GFAP, GREM1, PAK2, BAAT, DSTN, EIF2AK3, RGS6, SLC6A16, LSM5, SEC23IP, NPTXR, SLC6A4, STXBP5, CKAP2, AKAP13, OPN1MW, TAF5L, CAB39, H2AJ, SYNC, NHLRC3, FAXC, KCNU1, LIN28A,
ITGB8, SEC22C, SLITRK2, DCAF12, TBC1D30, SRD5A3, BEX5, YIPF6, NFYA, PRXL2B, ANGPTL2, KCNJ5-AS1, SH3BGRL, PIK3C2A, ZDHHC21, SHISA9, NPL, ACP1, AADACL3, PSMA1, MTDH, AGO2, TBC1D12, ZNF488, PCDHAC2,
PCLO, HAUS6, LIX1, PDE7B, IRAG1, CACUL1, PCP4L1, CALCR, FBXO44, ONECUT2, FAM76A, CEP85L, FERRY3, BRINP3, TMEM140, ARHGEF12, TRIM4, NCOR2, DYNAP, NWD1, AAK1, ARL14EP, SLC7A11, STX6, SEC16A,
TRPM7, PEAK1, RASL10B, CYP39A1, SLC26A7, SLC60A1, ELMOD2, SUFU, YIPF4, GCFC2, ADARB1, FGD2, OPHN1, SLC33A1, OPA3, SIX1, ACSS1, PDLIM5, LMOD3, TIAM1, PTP4A1, RBM27, S1PR3, FN1, HNRNPUL1,
GALR1, ADAMTS3, KLHL4, BTRC, SLA2, MAP10, EXOC5, LAX1, GPM6B, FAM81A, ZFPM2, KLF11, TRAK1, GAB1, TAF1, SC5D, TRIM25, TADA1, CYB5B, ISX, KCNQ3, SERTAD2, DUT, ERMAP, GPR155,
USP53, PM20D2, RGS5, ELMO1, RPS6KA6, PPP1R26, TLN2, KRABD4, MS4A2, SMC2, SOS1, FAM219A, LGSN, CD69, RHAG, ZNF257, EEIG2, IGFBP5, ZNF397, TMEM181, VPS13B, TP53INP2, MRPL57, KRIT1, ABCA1,
ENC1, ZNF609, PALM2AKAP2, MYSM1, CCDC3, CASD1, H6PD, ZFAND5, PCDHA2, KIAA0513, KLF12, CDH6, LIG4, ZNF507, ERO1B, KRR1, RELT, PAG1, RND3, CANX, PCDHA3, PTCHD4, CSRNP2, HTR2C, TTBK2,
NIPA1, SLC25A44, SDR16C5, DLG5, LMOD1, ACTR2, ZNF236, SLC39A14, PATE4, SDE2, GSDMD, PRMT2, BCL10, SLC36A3, LUZP2, CHODL, FZD3, PRR27, ATAD2B, CUL5, PURA, APIP, ADCY1, NME6, EGF,
HNRNPU, ANKRD22, TENM2, ZNF148, HAVCR2, PABIR3, WIPF2, ENTPD7, OGFOD3, RIPK4, STXBP5L, EDNRA, CLRN1, ANTXR1, SENP2, PCDHA9, TRIM14, SHE, SESTD1, TRIM68, SLC9A2, CHL1, ANO6, RAB6B, CASP10,
TESMIN, ZNF304, SLC12A4, UGP2, RPE, KIAA1958, HNRNPF, KLHL28, SIM1, RAMP3, DISC1, BCR, KNG1, LMAN1, ADNP, STX18, SPRED1, MEGF9, COL6A6, ATAT1, UBE2N, TACR3, DSN1, GP5, YAF2,
TGFBR1, DEFB118, DTX3L, COL16A1, MEGF11, L3MBTL4, PPP2R1B, CCNDBP1, PCDHA7, MASP1, RELL1, PCDHAC1, IFNLR1, SLC26A2, ZEB2, ARFIP2, FAM170A, STAM2, RALGAPA1, MCTP2, EXOC8, BLOC1S5, MRPL17, CFLAR, LRRC4,
CGA, QTRT2, ZIC1, ROBO2, ZDHHC3, ERBB4, SOCS6, RBM18, DNAJC10, FZD2, PKLR, PAIP2, FAM169A, ARK2N, PCDHA10, GABBR1, PELI1, RSPO1, CHCHD4, NUDT16, GNB4, ZDHHC17, LHFPL2, WDR47, CEP170,
DSCAML1, SFT2D3, STON1, SLC28A3, RNF213, IFIT2, MIER3, STS, ATP11C, FOXO1, ZBTB1, SNTB2, CRNKL1, ZNF540, VCF1, NUDT4, PRR14L, CGREF1, MECR, MAP2, MAD2L1, SPCS3, POGLUT3, RSPO4, MOSMO,
PGM2L1, NEFL, THBS1, CNTN2, MFAP3, CEP120, AGO1, ASTN2, ELK4, CFAP44, API5, CAMTA1, ANKRD49, RNF6, ABI3BP, NAPG, SEPTIN6, PSIP1, UCHL1, TMEM200B, CELF6, LAPTM5, NSL1, E2F3, ZNF676,
ERLIN1, TMEM74, DRC4, PTPRC, KCNA7, NAA50, IL17A, BNC2, TRIM10, CCPG1, UBQLN2, AGO3, SMIM43, CYTIP, RANBP17, TMEM163, PUS10, AP5S1, CYP4V2, TP53I11, PMM2, NRIP1, SPOCK1, HIF1A, INSR,
ENTPD1, NFAT5, LSR, FAM174B, TM4SF20, SEZ6, EREG, RAB8B, CCNJL, SETBP1, RPP14, STAMBP, PCDHA11, VTA1, CEND1, DCUN1D2, PKD2, SORT1, TSPAN13, FGF9, HLTF, PANK3, ASB16-AS1, SAXO2, MROH9,
ZNF667, AKT3, CDIP1, CEP95, MYLK4, CASQ2, ZNF706, ABCC5, NMUR1, CALU, MED13, SASH3, GTF2H5, PRELID1, AK2, RC3H1, SYNM, KCNE4, PI15, PLCL2, SPATS2, MAGEA4, FKBP5, MTRNR2L4, CPT1A,
IL26, WARS2, PTCHD1, PKN2, SERPINA1, QKI, PHKA1, S100A16, EFR3A, BPNT2, TNKS2, ALG10, PTPRS, ZNF704, DSEL, BNIP5, B3GALNT2, HBS1L, SPAG9, TRIM33, KPNA3, ZNF845, ZNF649, MON2, ZNF345,
CSPG4, EXOC4, LRRTM2, RNF5, NKTR, TOPORS, DNAJC3, CD164L2, BMPR2, TM4SF1, PDE8B, SFRP1, TRAK2, TMTC3, PLGLB2, PFKFB2, NXPE3, SYT11, TMX1, DHRS3, TMPO, CDK16, GRM3, OPCML, EML4,
PRKACB, PAPOLG, MYO3B, PNMA5, ERBB3, RETREG3, CAPZA1, ZC3H12D, ATXN1, MGP, DCP1A, SLC25A39, GSKIP, SERPINB5, FCGR3B, DNER, GPD2, RER1, PCBP2, IQSEC1, SLC24A1, ARIH2, SULT1C2, STRN3, CHURC1,
ZBTB5, SUSD5, TEC, SLC1A2, ABCC9, ZXDB, C1QTNF6, HSPB6, CDCA7, STRN, DDX55, ERN1, ANKLE2, DMRT1, PARP8, CREBZF, ZIK1, MLANA, PWWP2A, SHROOM4, NSUN6, ACOX1, MAF, CCDC59, CALN1,
ZNF470, MMP13, REEP3, CCDC97, MYEF2, PANK2, CAPZA2, LRRC59, ZNF415, STRA6, DCUN1D4, MAGEA5P, METTL21A, ZNF70, MAGEA2B, KDELR3, TMTC1, DOCK9, CDH11, FUT9, FASTKD2, BTBD7, CALHM1, KPNA4, CEACAM5,
MCC, ASAP3, CCNJ, SLC8A1, SULT4A1, SMIM12, LAMTOR3, TANC2, TSPAN1, ZBTB24, UBE2NL, PIK3R1, STEAP2, SOCS5, TET2, XKR9, NDUFB5, HIPK1, ZNF772, BMPR1B, DBT, CRISP3, PMPCA, CARNMT1, ESYT3,
PCDHA13, ZNF671, TMEM250, POLH, KBTBD2, ZSCAN22, CCDC83, XKR8, PDE1C, ZNF785, KRTAP1-5, ENPP1, HAUS3, S100PBP, DIXDC1, TKFC, MSL3, FAM124A, LGALS8, SRSF8, RAD18, KRTAP2-2, TSHZ2, SIGLEC5, IL13RA1,
TRPS1, FTH1, DIPK2B, FAM76B, CTSL, FKBP14, SCRN1, PGC, DNPEP, SLC25A4, RCN1, GHR, IGF2, MAP3K2, DCUN1D5, IDE, PHOSPHO1, SMARCAD1, ZNF382, KLLN, SMURF2, TP63, ADAMTS2, SPATA31D3, EML5,
TREM1, NRGN, MANEA, FRA10AC1, EFNA3, OXR1, ARHGAP24, DENND1A, FTSJ3, CSNK1G1, TLL2, KIAA0825, XPR1, SAMD4A, IQSEC2, OAS2, CUX1, TBC1D15, STAU2, EFNB2, IFT22, CDK15, SLC35D3, BRWD1, SLC9A4,
NDUFA5, ZNF750, KDM7A, PRKX, TAF7L, TRIM37, VPS53, PAQR5, ABHD6, DMRT3, SLC28A1, GLYAT, OSMR, MED13L, TMEM229B, TMEM236, OOSP2, RAB3IP, STX7, COL24A1, PRKG1, MAP3K19, CLASP2, NSD3, RBMS2,
STK17A, PRKAA2, DMGDH, PCDHA5, ADAT2, BTLA, PLEKHG2, RBFOX1, ELOB, GOLGA7B, TFE3, INO80D, RXRA, RPRD2, TBC1D8, SBSPON, DMC1, ANPEP, SLC6A17, C21orf91, PPIA, LINC03040, ETNK1, IRS4, GPR26,
MARCHF10, CDIN1, HDHD5, PHACTR4, SEPTIN7, SOX7, STK39, STMN2, MAPRE2, MORF4L2, POLR1F, REST, CEACAM6, ATF7, MLEC, ARL1, PEG10, MARCHF5, INTS7, NETO2, DEFB127, TPP2, SPOCK3, ZNF641, PTPRZ1,
SIKE1, USP6NL, CASP2, USP44, KRTAP6-3, GGCX, LINC02693, ILRUN, FAM161B, MTURN, LRP4, CBLL1, LRRTM3, SNX1, TAB3, VGLL3, PLEKHA5, BPTF, SLC19A2, CRX, NPAS3, DIP2B, MCHR2, LDLRAD4, AFF2,
SMCR8, DDHD2, NME7, RBM38, AKAP11, MIMS1, TTC39B, ZEB1, KSR2, MTRNR2L3, MSMO1, PTPN3, CLTB, SHC3, ZNF585B, PLEKHA8, CALM2, RSPO2, PIK3R3, MMRN1, PLEKHA2, TACSTD2, KY, SLC35G2, RRM2B,
FAM151B, FAM177B, KATNAL1, NFASC, RHOT1, EPS8L1, ATXN7L3B, AEBP2, NOS3, CALD1, DSG3, LARP4, DUOX1, KIAA1328, CYB5R5, ERI2, CCDC88A, PARD3B, UBR7, POU4F1, PANX3, ABHD17B, ALPK3, MLX, PRR11,
LYRM7, NRP1, MTR, WNT6, PELI3, DNAH5, ZSCAN30, HCN1, MATN3, TPM1, ATP2C1, MFSD8, FUT2, ADAMTS15, HOXC4, LTB4R, TBL1X, RGS18, LPGAT1, PCDHA4, MDM2, CCDC14, ZNF280D, GABRB2, CLDN18,
CCND2, LEPR, FYB1, YPEL4, CCNE2, BDH2, SLAIN2, IKZF1, DOK6, MBOAT4, IL12RB2, ADRB2, ABR, KPNA1, HPCAL4, LAMC3, NALCN, MMP16, ATP6V0A2, CRBN, SLC35D2, SCFD2, TIFA, POLR2D, SSX2IP,
BMP8A, NAMPT, GNRHR, CNPPD1, AQP4, TOX, PTPRB, RASSF10, PCSK6, URM1, PLEKHF2, SIAH3, MLC1, IKZF3, RPS6KA5, DECR1, CKAP5, UBQLN3, DCAF17, TGFBR2, CRTC3, NFIA, MBNL2, CENPV, MRRF,
RPS6KL1, SNRNP27, XPO4, RBM5, MRFAP1L1, TRL-AAG2-3, TNKS, ITGA7, PGM3, KLHL3, MC2R, CADPS, CDON, HLCS, SAP30L, CAST, B3GALT6, MRPL19, KRT38, SEMA3C, MAST3, CD59, LRRC37A3, MEIOC, SLC22A3,
SPATA18, ABHD2, SUGT1, FGD6, UGT8, POGLUT1, SCD5, ZNF695, NIPBL, HK2, FZD1, PHF20L1, AIG1, ZFP90, FAM199X, NME9, CACNA1C, RIMKLB, TENT4A, SKA1, PCDHA6, ST8SIA1, DCTN4, TRDN, DDX41,
LMBR1, FEM1C, PRKCH, WASL, PYROXD1, DCANP1, SLC25A30, TDRD5, DUXA, WFDC11, SPIN3, RIMKLA, NR2C2, USP8, TMED2, GSDMC, NAPEPLD, SMAD9, FBXL3, PPM1E, EEF1A1, NLN, CNR1, DSCC1, C20orf202,
CFAP157, NAA15, SLC35F1, ANKRD44, CREBRF, TM7SF3, SH2D2A, PRKCA, RNF180, ARHGAP23, ASXL2, OLFML1, SH3D19, ZNF22-AS1, RAB3B, FSTL3, UPP2, MBTD1, BLOC1S2, GMCL1, PGAM1, KALRN, LIPA, DDAH1, GABRA6,
RPN1, TMEM170B, PPHLN1, MCFD2, NUFIP2, CX3CR1, ZC3H14, COL19A1, ZNF714, ZNF567, KIAA1143, DGKI, KLHL21, LDAF1, ZP4, CD274, SSTR1, TMEM192, EDC3, GXYLT1, SERP1, KCNMA1, SPC25, MED23, GFM2,
MAGOHB, AMOT, DIP2A, ACBD3, FBXL5, NOL11, ZNF517, KCTD12, USF3, SEC63, PLGLB1, PHC1, CYLD, PRMT3, RERG, FHIP2A, TBC1D14, KLHL10, MITF, ORAI2, HEXIM1, KMT2C, SGCD, HPSE, TLR6,
PCDHB7, RBM7, ZNF862, RMP64, LURAP1L, LINGO4, ZNF169, ADIPOQ, RAB11FIP2, BCL6B, TWIST1, ATP1A4, PRKAB2, ERCC4, CRK, DAP, ZSCAN29, MID1, PTGS2, CYP4F8, HERC3, FAM216B, LRRFIP1, KIAA1217, SLC38A4,
CLK1, CYP7B1, NUAK1
